Organism: Homo sapiens
Source: Rat Genome Database disease ontology annotations
Evidence codes: IAGP association of genotype and phenotype

Genes annotated directly (1):
- CDH11 (cadherin 11): IAGP from ClinVar; IAGP from OMIM; IAGP from ClinVar PMID:25741868

Disease: Teebi hypertelorism syndrome 2
A Teebi hypertelorism syndrome that has material basis in mutation in heterozygous mutation in the CDH11 gene on chromosome 16q21.
Identifier: DOID:0081074
Synonyms: TBHS2
Parent terms: is a Teebi hypertelorism syndrome
